Gene set: GOBP_POSITIVE_REGULATION_OF_SMOOTHENED_SIGNALING_PATHWAY
Species: Homo sapiens
Database: MSigDB 2026.2.Hs, GO biological process
Description: positive regulation of smoothened signaling pathway
Exact source: GO:0045880

Members (42):
- ARMC9 (armadillo repeat containing 9)
- ARRB1 (arrestin beta 1)
- ARRB2 (arrestin beta 2)
- BOC (BOC cell adhesion associated, oncogene regulated)
- CCDC66 (coiled-coil domain containing 66)
- CDK1 (cyclin dependent kinase 1)
- CDON (cell adhesion associated, oncogene regulated)
- CIBAR1 (CBY1 interacting BAR domain containing 1)
- CYP27A1 (cytochrome P450 family 27 subfamily A member 1)
- DCDC2 (doublecortin domain containing 2)
- DLG5 (discs large MAGUK scaffold protein 5)
- DRC4 (dynein regulatory complex subunit 4)
- DYRK2 (dual specificity tyrosine phosphorylation regulated kinase 2)
- EVC (EvC ciliary complex subunit 1)
- GAS1 (growth arrest specific 1)
- GRK2 (G protein-coupled receptor kinase 2)
- HHAT (hedgehog acyltransferase)
- HSD11B2 (hydroxysteroid 11-beta dehydrogenase 2)
- ISL1 (ISL LIM homeobox 1)
- KIF3A (kinesin family member 3A)
- KIF7 (kinesin family member 7)
- MAPK1 (mitogen-activated protein kinase 1)
- PDCL (phosducin like)
- POR (cytochrome p450 oxidoreductase)
- RAB34 (RAB34, member RAS oncogene family)
- SCUBE2 (signal peptide, CUB domain and EGF like domain containing 2)
- SETD7 (SET domain containing 7, histone lysine methyltransferase)
- SFRP1 (secreted frizzled related protein 1)
- SHH (sonic hedgehog signaling molecule)
- SMO (smoothened, frizzled class receptor)
- SMURF1 (SMAD specific E3 ubiquitin protein ligase 1)
- SMURF2 (SMAD specific E3 ubiquitin protein ligase 2)
- STK36 (serine/threonine kinase 36)
- TEDC1 (tubulin epsilon and delta complex 1)
- TEDC2 (tubulin epsilon and delta complex 2)
- TMEM216 (transmembrane protein 216)
- TTC23 (tetratricopeptide repeat domain 23)
- TUBD1 (tubulin delta 1)
- TXNDC15 (thioredoxin domain containing 15)
- UCHL5 (ubiquitin C-terminal hydrolase L5)
- ULK3 (unc-51 like kinase 3)
- ULK4 (unc-51 like kinase 4)
